Curated Gene Ontology annotations of one organism
Evidence codes: ISS sequence or structural similarity

mitochondrial inner membrane (cellular component, GO:0005743)
- MT-CYB (Cytochrome b): located in, ISS

Organism: Chilonatalus micropus
